negative regulation of hepatocyte apoptotic process (GO:1903944)
Rattus norvegicus, miEAA, GO Annotations indirect mature

microRNAs (5):
- rno-miR-106b-5p
- rno-miR-27a-3p
- rno-miR-320-3p
- rno-miR-378a-3p
- rno-miR-93-5p
